Kinase: SCYL1 (SCY1 like pseudokinase 1)
Species: Homo sapiens
Database: KEA3, STRING.bind library
Content: physical partners from STRING

Interacting proteins (50):
AFTPH, AP1G1, AP1G2, AP1S1, AP2A1, AP2A2, AP2B1, AP2M1, AP2S1, ARCN1, CLTA, CLTB, CLTC, CLTCL1, COPA, COPB1, COPB2, COPE, COPG1, COPG2, COPZ1, COPZ2, DIPK2A, EPN2, EPS15,
GORAB, KLHL12, NCALD, NECAP1, NECAP2, NEK7, P4HA2, PDCD6, PEF1, SAR1A, SEC13, SEC23A, SEC23B, SEC24A, SEC24B, SEC24C, SEC24D, SEC31A, SEC31B, SGIP1, SLC18A3, SYNRG, TMED3, TMED7, XPOT
